Gene list: mitotic spindle elongation (GO:0000022)
Species: Caenorhabditis elegans
Database: WormEnrichr library GO Biological Process GeneRIF
Set type: genes linked to the term through PubMed papers that mention both

Genes (16):
mes-1 src-1 zyg-9 cyk-4 gpa-16 tac-1 bmk-1 spd-2 ndc-80 goa-1 efa-6 par-3 sas-7 zen-4 let-99 spd-1
